unchar-8 iModulon
Salmonella enterica Typhimurium LT2, iModulonDB, dataset core

Category: Uncharacterized
Method: independent component analysis of an RNA expression compendium
Expression variance explained: 0.14%

Member genes:
- STM0017: putative protein [Transcription]
- bcfE (STM0025): fimbrial subunit [Cell motility]
- STM1301: putative mutator MutT protein [Replication, recombination and repair]
- gst (STM1451): glutathionine S-transferase [Post-translational modification, protein turnover,and chaperones]
- ydgR (STM1452): putative POT family peptide transport protein [Intracellular trafficking, secretion, and vesicular transport]
- uvrC (STM1946): UvrC [Replication, recombination and repair]
- prgI (STM2873): cytoplasmic cell invasion protein [Function unknown]
- sopD (STM2945): secreted protein in the Sop family; transferred to eukaryotic cells [Transcription]
- yqjK (STM3231): putative inner membrane protein [Function unknown]
- slyX (STM3454): putative cytoplasmic protein [Function unknown]
- malG (STM4227): maltose transport protein [Intracellular trafficking, secretion, and vesicular transport]
